Decreased Mammary Gland Epithelial Cell Proliferation MP:0010174
Mus musculus, Enrichr library MGI Mammalian Phenotype Level 4 2024

Set type: genes associated with a phenotype
Resource: http://www.informatics.jax.org/

Genes (12):
Oas2 Med1 Sprn Pgr Igfbp7 Stat6 Dgat1 Slc30a2 Pygo2 Neat1 Brca1 THUMPD3-AS1
